Organism: Mus musculus
Source: miEAA, GO Annotations indirect mature

microRNAs (2):
mmu-miR-20a-5p, mmu-miR-223-3p

microRNA set: negative regulation of dense core granule biogenesis (GO:2000706)
